Organism: Homo sapiens
Source: Enrichr library BioPlex 2017
Set type: proteins that physically interact with the named protein or belong to its complex
Resource: http://bioplex.hms.harvard.edu/

Genes (66):
RPS3A, STAU2, DDX54, CEBPZ, NSD2, DDX31, SPOUT1, PRP4K, RPL37A, PUM3, MRPS9, ZNF121, TAF1D, DHX30, GTPBP4, PTCD3, GNL2, TENT4B, GLYR1, CTCF, ZFP62, BUD13, ZNF800, CCDC137, ZSCAN25,
UTP3, ZNF770, RBM34, ZNF189, PAK1IP1, ZCCHC9, RPL17, RBM19, RPL7A, BRIX1, RPL3, RRS1, ZNF184, RPF2, DKC1, ZC3HAV1, CDK12, MRPS35, REXO4, MPHOSPH10, PPAN-P2RY11, ZNF771, MAK16, DDX24, CDK13,
RBM28, MRPS7, RRP8, PRDM15, DNTTIP2, NOP56, NOC3L, ZNF22, IMP4, BMS1, TAF1B, CENPU, AATF, HERC5, MRPL52, DDX10

Gene list: ZNF2
